Organism: Candida parapsilosis CDC317
Source: Gene Ontology annotations
Aspect: biological process
Evidence codes: IEA electronic annotation

Genes annotated directly (2):
- CPAR2_101310 (uncharacterized protein): acts upstream of or within, IEA
- YHB1 (Yhb1p): acts upstream of or within, IEA

GO term: cellular response to nitrosative stress
Any process that results in a change in state or activity of a cell (in terms of movement, secretion, enzyme production, gene expression, etc.) as a result of a nitrosative stress stimulus. Nitrosative stress is a state often resulting from exposure to high levels of nitric oxide (NO) or the highly reactive oxidant peroxynitrite, which is produced following interaction of NO with superoxide anions.
Identifier: GO:0071500
Parent terms: is a response to nitrosative stress; is a cellular response to chemical stress
